GO term: adult behavior
Species: Sus scrofa
Database: Gene Ontology annotations
Description: Behavior in a fully developed and mature organism.
Identifier: GO:0030534
Synonyms: adult behavioral response to stimulus; adult behaviour; adult behavioural response to stimulus
Parent terms: is a behavior
Child terms with annotated genes: adult feeding behavior (5); adult locomotory behavior (15); behavioral response to nicotine (5); behavioral response to cocaine (1); behavioral response to ethanol (2)
Aspect: biological process
Evidence codes: IBA biological aspect of ancestor; IEA electronic annotation

Genes annotated directly (3):
- NRXN3 (neurexin 3): involved in, IBA
- A0A287A4G3: involved in, IBA
- NRXN1 (neurexin 1): involved in, IBA; IEA

Genes annotated directly: involved in, IEA (4):
NLGN3 SHANK1 SHANK2 SLC1A1

Further genes annotated to more specific terms (28):
AGRP, APP, ARRB2, BTBD9, CARTPT, CHRNA3, CHRNA4, CHRNA5, CHRNB1, CHRNB2, CRHBP, DBH, DMRT1, DMRT2, DMRT3, DMRTA1, DMRTA2, DMRTC2, DRD3, EN1, GHSR, INPP5F, LEP, NPY, PAFAH1B1,
PUM1, SEZ6L, SEZ6L2
